Organism: Homo sapiens
Source: Enrichr library SubCell BarCode
Set type: proteins located in a subcellular compartment
Resource: http://www.subcellbarcode.org/

Genes (531):
CANT1, RAB12, SLC31A1, LAMP3, PEX11B, ARL5B, SPPL2A, SORL1, SLC38A7, DNASE1L1, TCIRG1, DNAH10, LRP8, MAN1B1, CHST15, ST3GAL1, GLB1L2, MFSD1, LDAF1, ACP2, TMEM63A, RER1, TM9SF4, CD22, RRAGC,
FAM20A, YIF1A, MYCBP2, EFCAB14, SORT1, TMEM106A, BTBD1, SLC10A3, POMGNT1, PLD1, ABCA3, SLC2A6, RAB32, KIAA0753, SLC71A2, GLCE, RAB19, HVCN1, TTLL5, MEIOC, STX3, SPHK2, CD63, PTPRH, PIP4P2,
EPDR1, CARD18, MUC1, DZIP3, GOLIM4, BACE2, GCNT1, FAR1, ARL13B, RUSC1, GOLM2, BORCS6, TPCN2, NEURL4, UNC13C, ARL8A, ZDHHC9, ST3GAL2, SYNGR4, SLC2A4, TSPAN3, ATP13A2, SCFD1, SPINT2, STK11IP,
PEX6, CCDC14, NPC1L1, GORASP1, RAB11B, SCP2, SFT2D3, LMBRD1, ASPM, ZFYVE26, GNPAT, RAB1B, SLC38A12, TMF1, FBXO8, M6PR, NDFIP1, GOLT1B, TMEM181, SLC30A6, TPRG1L, FTL, SCAMP3, SLC35F5, TMEM268,
BET1L, SYPL1, B3GNT6, FAM171B, ABHD17B, HSD17B4, BASP1, SLC2A13, FRRS1, HEG1, LAMTOR4, PEX26, FGFBP1, P2RX4, KXD1, ZDHHC13, CASD1, GLG1, ERGIC3, SLC7A2, IGF2R, VTI1B, TPCN1, UBIAD1, TMC5,
SYT1, ADGRG2, PI4K2B, TMEM106C, RAB25, CHSY1, TRIM14, ERGIC1, GALNT10, MIB1, HACL1, MGAT5, STOML1, PRSS8, SPG21, STX19, UNC5CL, MCTP2, DAGLB, HFE, SLC9A7, SLC46A1, PODXL, ENTPD6, SLC15A4,
SLC26A11, TMEM163, NMNAT2, PLEKHB2, ATP8A1, ACOX3, LAMP1, YIPF3, DIPK2A, SLC39A1, STX8, TMEM175, RABAC1, B3GNT5, SLC30A7, CLCN6, STOM, LAMP2, GDAP2, VAMP7, TSPAN31, GPR107, SCAMP1, TMEM179B, AP1AR,
BSPRY, NBR1, MCOLN1, MAN1A1, GOLGA2, ATP11B, LAMTOR1, RAB6A, ATP6V0A1, GOSR1, TMEM87A, ABHD17A, MAL2, CSGALNACT2, PIP4P1, MBTPS1, LAMTOR2, C1GALT1, B4GALT3, SLC49A4, TSKU, GALNT2, SLC36A4, TTYH3, ST6GALNAC1,
TMEM184A, SURF4, SYTL1, RAB6B, CHST6, ATP6V0A2, MUC13, STX12, LAMA5, VAMP3, ABHD17C, YIPF6, SLC39A9, BPNT2, TGOLN2, SLC17A5, SLC35E1, STX16, SLC45A3, ECT2, MFSD11, XYLT2, ZCCHC24, KALRN, TMEM168,
SEZ6L2, LRP10, SLC12A8, ECE1, NUP62CL, RFFL, CHST14, MAN1A2, RNF157, FRK, PI4K2A, STX5, STARD3NL, TMEM25, ITM2B, BORCS5, NIPA2, SLC35A2, NSF, AGTRAP, TMEM127, CLMB, CYB561, MAN2A1, SLC35F2,
SYNGR1, IFITM3, MREG, ITFG1, LAMTOR3, NPC1, LNPEP, CYB561A3, PARP12, ARFRP1, LAPTM4B, ADAM9, PTPRJ, FAM219A, MRC2, MGAT2, RAB43, RETREG2, SERINC3, ATP9B, ANOS1, MGAT4B, VOPP1, FAM219B, ABCG2,
LRP1, BLZF1, MFSD6, RAB38, ZDHHC21, TMEM167B, LMAN2, ENTPD4, KCNK6, LYSMD4, JTB, SLC12A4, TM9SF3, NDFIP2, SPPL3, DNAJC13, GALNT11, SPG11, YIPF5, ST3GAL4, ZFYVE27, SLC38A2, SLC36A1, SCAMP2, B4GALNT4,
IL20RB, ENPP3, SYT17, CHST3, ABCB6, VAMP8, TFRC, ERRFI1, ATP9A, UXS1, SERINC1, GPRC5C, DENND11, FAM161A, SGMS1, FLRT1, RNF167, VTI1A, SMIM22, TM9SF2, GRIN2D, FURIN, C5orf15, SYS1, VAMP4,
GPRC5A, CLCN5, GDPD5, LSM14A, HGSNAT, B4GALNT2, RPH3AL, PXMP2, IL6, SLC28A3, TMEM115, TMEM135, ABCC10, B4GALT1, SV2A, TPST1, KIF16B, FKTN, STX10, SLC2A8, SLC2A10, TMED3, SHISA5, ACOX1, TMEM134,
ENPP5, WWOX, SLC35B3, RAB30, YIPF4, RAB14, LGALS3BP, FCGRT, ETS2, EBAG9, ATL2, GPR180, ZDHHC2, GALNT6, ATP6V0D1, LDLR, SLC41A1, YIPF2, SLC37A3, TMEM248, SPRYD3, GBA1, GCNT3, NAALADL2, SLC9A8,
MFSD8, REEP6, C6orf47, CSPG5, CCDC61, STX7, ZDHHC7, C1GALT1C1, ASTE1, GLT8D1, AGPS, MYOF, ATP7B, ZDHHC16, GOLM1, PACC1, SPRY4, TMED4, SEMA3B, A4GALT, HS2ST1, SPRY1, HAVCR1, KCNK1, SH3TC1,
SLC35H1, ITM2C, RAB11FIP2, SLC35B2, NDST1, TMEM87B, KIAA2013, RASEF, ARRDC3, RUNDC1, ABCA12, TMEM192, RHBDD3, PAQR3, CLU, ABCC2, FAM47E-STBD1, UGCG, TNFRSF21, SGMS2, SLC41A2, GOLGB1, GPR108, C1orf210, DEPDC1,
STX6, SLC11A2, YIPF1, B3GALT6, KIAA0319L, PAM, WDFY1, PEX14, SIDT2, SLC18B1, MUC4, SIGIRR, RRAGA, SMIM1, SLC61A1, RAB4A, NAGPA, TLR3, GALNT3, NAPA, ABCB9, SLC35F6, RAB17, OSTM1, RAB11A,
QSOX2, DYSF, TSPAN6, CLCN3, ATP2C1, B3GNT2, SLC60A2, BTBD9, TMEM184C, ARL8B, CHST11, SCARB2, LMBRD2, GOLGA5, ANKH, SLC12A9, SPICE1, LAMTOR5, LMAN2L, RAB1A, USP12, NCOA4, SYTL3, RNF13, BACE1,
MGAT1, STARD3, VLDLR, MEGF9, IFI44L, SEMA3C, TMEM200B, B4GALT5, BST2, GCNT2, ATP2C2, HERC2, TMEM165, CDHR2, ATG9A, TMEM59, FTH1, MYRF, SLC37A1, SLC8B1, LYST, DRAM2, DISC1, FAM234B, CPD,
PNMA8A, NDST2, SLC35A1, CLTRN, SLC39A3, SYNGR2, RNF11, ST6GAL1, LMTK2, TMEM106B, PMEPA1, SLC39A8, SLC35C1, CCDC77, VSIG10, SLC35A5, SLC30A5, ACP3, HLA-DRB5, LMAN1, LIFR, BAMBI, TM7SF3, ERGIC2, ZDHHC17,
PGAP2, CIB1, ST6GALNAC4, FAM3C, SLC9A6, SPRYD7

Gene list: HCC827 Secretory S1 30609389
